Organism: Rattus norvegicus
Source: Rat Genome Database disease ontology annotations
Evidence codes: ISO sequence orthology

Genes annotated directly (1):
- Kras (KRAS proto-oncogene, GTPase): severity, ISO PMID:28570009

Disease: pancreatic mucinous cystadenoma
Identifier: DOID:7235
Synonyms: pancreatic mucinous cystic neoplasm
Parent terms: is a pancreatic cystadenoma
